Phenotype: split vertebrae
Species: Mus musculus
Database: Mouse Genome Informatics, Mammalian Phenotype annotations of single-gene genotypes
Description: any vertebrae or vertebral section that is cleft into two parts
Identifier: MP:0004687
Synonyms: bifid vertebrae; cleft vertebrae
Parent terms: is a abnormal vertebrae shape

Genes whose perturbation gives this phenotype (4):
- Pax1 (paired box 1): Pax1<un-ex>/Pax1<un-ex> PMID:7875377
- Asxl2 (ASXL transcriptional regulator 2): Asxl2<Gt(AQ0356)Wtsi>/Asxl2<Gt(AQ0356)Wtsi> PMID:19270745
- us (urogenital syndrome): us/us PMID:7906966
- Sulf1 (sulfatase 1): Sulf1<Gt(XM190)Byg>/Sulf1<Gt(XM190)Byg> PMID:18213582
